# brainstem (part 1 of 5)

Organism: Mus musculus
Source: Alliance of Genome Resources curated wild-type expression
Aspect: anatomical structure

Genes expressed here (2564):
- Ccr1l1: (TS28, RT-PCR)
- Ric8b: (TS28, knock-in reporter) PMID:24194600
- Otud4: (TS28, knock-in reporter) PMID:24194600
- Tspan14 (tetraspanin 14): (TS28, RNA in situ) PMID:16602821
- Tmx2: (TS28, knock-in reporter) PMID:24194600
- Gcm2: (TS28, RNA in situ) PMID:16602821
- Bmp5: (TS28, RNA in situ) PMID:16602821
- Astn2: (TS28, RNA in situ) PMID:16602821
- Rexo4: (TS28, knock-in reporter) PMID:24194600
- Flrt2: (TS28, RNA in situ) PMID:16602821
- Aifm2: (TS28, RNA in situ) PMID:16602821
- Atp1b3: (TS28, RNA in situ) PMID:16602821
- Ube2c: (TS28, knock-in reporter) PMID:24194600
- Mrpl15: (TS28, RNA in situ) PMID:16602821
- Gabrr2: (TS28, RNA in situ) PMID:16602821
- Steap2: (TS28, knock-in reporter) PMID:24194600
- Ppm1f: (TS28, RT-PCR); (TS28, knock-in reporter)
- Bzw2: (TS28, knock-in reporter) PMID:24194600
- Sstr4: (TS28, RNA in situ) PMID:16602821
- Ext2: (TS28, RNA in situ) PMID:16602821
- Gipc1: (TS22, immunohistochemistry) PMID:10414980
- Prss12: (TS28, knock-in reporter); (TS28, RT-PCR)
- Bahcc1: (TS28, RNA in situ) PMID:16602821
- Cyfip2: (TS28, RNA in situ) PMID:16602821
- Sez6: (TS28, RNA in situ) PMID:16602821
- Acadm: (TS28, knock-in reporter) PMID:24194600; (TS28, RNA in situ) PMID:16602821
- Dok5: (TS28, RNA in situ) PMID:16602821
- Cpsf4l: (TS28, RNA in situ) PMID:16602821
- Pdzd8: (TS28, knock-in reporter) PMID:24194600
- Rcor2: (TS28, RNA in situ) PMID:16602821
- P2rx3: (TS22, immunohistochemistry) PMID:12351197
- Rft1: (TS28, knock-in reporter) PMID:24194600
- Phgdh: (TS23, immunohistochemistry) PMID:27596508
- Lamb3: (TS28, RNA in situ) PMID:16602821
- Glra3: (TS28, knock-in reporter); (TS28, RT-PCR)
- Sipa1l1 (signal-induced proliferation-associated 1 like 1): (TS28, knock-in reporter) PMID:24194600
- Rbp1: (TS28, RNA in situ) PMID:16602821
- Abhd4: (TS28, RNA in situ) PMID:16602821
- Mrpl47: (TS28, knock-in reporter) PMID:24194600
- Mfsd11: (TS28, immunohistochemistry) PMID:27272503; (TS28, RT-PCR) PMID:27272503
- Cdc42ep4: (TS28, RNA in situ) PMID:16602821
- En2 (engrailed 2): (TS28, RNA in situ) PMID:16602821
- Moxd1: (TS28, knock-in reporter) PMID:24194600
- Rbfox3: (TS28, immunohistochemistry) PMID:18558633; (TS28, western) PMID:19646951; 1 more
- Tom1: (TS28, RNA in situ) PMID:10329004
- Fzd8: (TS28, RT-PCR); (TS28, knock-in reporter)
- Zfp830: (TS28, knock-in reporter) PMID:24194600
- Ccr7: (TS28, RNA in situ) PMID:16602821
- Kcnk7: (TS28, RT-PCR) PMID:10206991
- Borcs8: (TS28, knock-in reporter) PMID:24194600
- Drd2: (TS28, RNA in situ) PMID:16602821
- Trim24: (TS27, RNA in situ) PMID:10525195; (TS28, RNA in situ) PMID:10525195
- Nkain3: (TS28, RNA in situ) PMID:16602821
- Chd5: (TS28, RT-PCR) PMID:24120991
- Spats1: (TS28, knock-in reporter) PMID:24194600
- Msi1: (TS28, northern) PMID:8660864
- Sf1: (TS28, RNA in situ) PMID:16602821
- Lin28b: (TS28, knock-in reporter) PMID:24194600
- Rnf13: (TS28, knock-in reporter) PMID:24194600
- Hnrnpab: (TS28, RNA in situ) PMID:16602821; (TS28, knock-in reporter) PMID:24194600
- Unc13a: (TS26, western) PMID:18854036
- Polr1g: (TS28, knock-in reporter) PMID:24194600
- Egr2: (TS22, immunohistochemistry) PMID:12900932
- Ppfia4 (protein tyrosine phosphatase, receptor type, f polypeptide (PTPRF), interacting protein (liprin), alpha 4): (TS28, western) PMID:21618221; (TS28, RNA in situ) PMID:16602821; 1 more
- Sirpa: (TS28, RNA in situ) PMID:16602821; (TS28, knock-in reporter) PMID:24194600
- Gria4 (glutamate receptor, ionotropic, AMPA4 (alpha 4)): (TS28, RT-PCR)
- Ppp1r11: (TS28, RNA in situ) PMID:16602821
- Slc75a1: (TS28, knock-in reporter) PMID:24194600
- Malat1 (metastasis associated lung adenocarcinoma transcript 1 (non-coding RNA)): (TS28, RNA in situ) PMID:16602821
- Oprk1: (TS20, RNA in situ) PMID:9502813
- 4930563E22Rik: (TS28, knock-in reporter) PMID:24194600
- Pdss2: (TS28, knock-in reporter) PMID:24194600
- Dnajc14: (TS28, knock-in reporter) PMID:24194600
- Dock2: (TS28, RNA in situ) PMID:16602821
- Zdhhc11 (zinc finger, DHHC domain containing 11): (TS28, knock-in reporter) PMID:24194600
- Fabp5: (TS28, RNA in situ) PMID:16602821
- Npy5r: (TS28, RNA in situ) PMID:16602821
- Scn11a: (TS28, RT-PCR)
- Btg2: (TS28, knock-in reporter) PMID:24194600
- Bin1: (TS28, RNA in situ) PMID:16602821
- Klf10: (TS28, RT-PCR) PMID:20201061; (TS27, RT-PCR) PMID:20201061; 3 more
- Cast: (TS28, knock-in reporter) PMID:24194600
- Arid3a: (TS28, knock-in reporter) PMID:24194600
- Bmp15: (TS28, RNA in situ) PMID:16602821
- Fbxo31: (TS28, knock-in reporter) PMID:24194600
- Rnf130: (TS28, RNA in situ) PMID:16602821
- Pou5f1: (TS28, RNA in situ) PMID:16602821
- Cacna2d3: (TS28, RT-PCR); (TS28, knock-in reporter) PMID:24194600
- Grin2a: (TS25, RT-PCR) PMID:22565825; (TS23, RT-PCR) PMID:22565825; 1 more
- Abcb6 (ATP-binding cassette, sub-family B member 6): (TS28, RNA in situ) PMID:16602821
- Steap3: (TS28, knock-in reporter) PMID:24194600
- Vldlr: (TS28, western) PMID:19393635; (TS28, RNase protection) PMID:19393635
- Rbms1: (TS28, knock-in reporter) PMID:24194600; (TS28, RNA in situ) PMID:16602821
- Stau1: (TS28, RNA in situ) PMID:16602821
- Snrpe (small nuclear ribonucleoprotein E): (TS28, RNA in situ) PMID:16602821
- Sema3f: (TS28, knock-in reporter) PMID:24194600
- Acvr2b: (TS28, RNA in situ) PMID:16602821
- Gfod1: (TS28, knock-in reporter) PMID:24194600
- Kif1a: (TS28, western) PMID:9115736
- Ptger4 (prostaglandin E receptor 4 (subtype EP4)): (TS28, RNA in situ) PMID:16602821
- Rnf10: (TS28, knock-in reporter) PMID:24194600
- Lrp1 (low density lipoprotein receptor-related protein 1): (TS28, knock-in reporter) PMID:24194600
- Ppp2r5d: (TS28, RNA in situ) PMID:15095873
- Stra6: (TS28, RNA in situ) PMID:16602821
- Rai1: (TS28, RNA in situ) PMID:16602821
- Fmn1: (TS28, northern) PMID:2392150
- Slc25a35 (solute carrier family 25, member 35): (TS28, knock-in reporter) PMID:24194600
- Cyb5d2: (TS28, knock-in reporter) PMID:24194600
- Syn3: (TS28, knock-in reporter) PMID:24194600
- Tmprss2: (TS28, RT-PCR) PMID:20152175
- Ift74: (TS28, knock-in reporter) PMID:24194600
- Cntfr: (TS28, RNA in situ) PMID:16602821
- B3galt5: (TS28, RT-PCR); (TS28, knock-in reporter)
- Cers5: (TS28, knock-in reporter) PMID:24194600
- Dhx30: (TS28, knock-in reporter) PMID:24194600
- Dcps: (TS28, knock-in reporter) PMID:24194600
- Cdkl3: (TS28, RT-PCR) PMID:18412109
- Stag3 (STAG3 cohesin complex component): (TS28, knock-in reporter) PMID:24194600
- Sarm1: (TS28, RT-PCR) PMID:17724133
- Eno2: (TS28, RNA in situ) PMID:16602821
- Dgkg: (TS28, RNA in situ) PMID:16602821
- Irf8: (TS28, knock-in reporter) PMID:24194600
- Insig2: (TS28, RNA in situ) PMID:16602821
- Cul4a (cullin 4A): (TS28, knock-in reporter) PMID:24194600
- Rubcn: (TS28, RNA in situ) PMID:16602821
- Hcfc2: (TS28, RNA in situ) PMID:16602821
- Nos1: (TS25, immunohistochemistry) PMID:22262671; (TS28, RNA in situ) PMID:16602821
- Prpf6: (TS28, knock-in reporter) PMID:24194600
- Metrnl: (TS28, RNA in situ) PMID:16602821
- Prps1: (TS28, RNA in situ) PMID:16602821
- Ccl7: (TS28, RNA in situ) PMID:16602821
- Irx3: (TS28, RNA in situ) PMID:16602821
- Ift88: (TS28, knock-in reporter) PMID:24194600
- Fndc4: (TS28, knock-in reporter) PMID:24194600
- Lrfn2: (TS28, RNA in situ) PMID:16602821
- Fbxl20: (TS28, knock-in reporter) PMID:24194600
- Rsrp1: (TS28, RNA in situ) PMID:16602821
- Asf1a: (TS28, knock-in reporter) PMID:24194600
- Nav2: (TS28, RNA in situ) PMID:32081718
- Cmtm5: (TS28, RNA in situ) PMID:16602821
- Grk3: (TS28, RNA in situ) PMID:16602821
- Slc46a3: (TS28, knock-in reporter) PMID:24194600
- Macir: (TS28, knock-in reporter) PMID:24194600
- Tnip1: (TS28, knock-in reporter) PMID:24194600
- Nsun5: (TS28, knock-in reporter) PMID:24194600
- Tmem33: (TS28, RNA in situ) PMID:16602821
- Ryr2: (TS28, knock-in reporter) PMID:24194600
- Mrps18c (mitochondrial ribosomal protein S18C): (TS28, knock-in reporter) PMID:24194600
- Evx1: (TS22, RNA in situ) PMID:21440680; (TS28, RNA in situ) PMID:16602821
- Chrm4: (TS28, knock-in reporter) PMID:24194600; (TS28, RNA in situ) PMID:16602821
- Cxcl15: (TS28, RNA in situ) PMID:16602821
- Crym: (TS28, knock-in reporter) PMID:24194600
- Mboat7: (TS28, knock-in reporter) PMID:24194600
- Tppp: (TS28, knock-in reporter) PMID:24194600
- Sesn2: (TS28, RNA in situ) PMID:16602821
- Cdh4: (TS22, RNA in situ) PMID:21440680; (TS28, RNA in situ) PMID:16602821; 1 more
- Myo5a: (TS28, RNA in situ) PMID:16602821
- Dpf1: (TS28, knock-in reporter) PMID:24194600; (TS28, RNA in situ) PMID:16602821
- Lpar3: (TS28, RNA in situ) PMID:16602821
- Atg4d: (TS28, RNA in situ) PMID:16602821
- Glce: (TS28, RNA in situ) PMID:16602821
- Nsg1: (TS28, RNA in situ) PMID:16602821
- Bbs7: (TS28, RNA in situ) PMID:16602821; (TS28, knock-in reporter) PMID:24194600
- Kcnq2: (TS28, RT-PCR)
- Rgmb: (TS22, RNA in situ) PMID:15053976
- Cnmd: (TS28, RNA in situ) PMID:16602821
- Klc1: (TS28, RNA in situ) PMID:16602821
- Nuak1: (TS20, knock-in reporter) PMID:16715502
- Trmt2a: (TS28, RT-PCR) PMID:14614146
- Gli2 (GLI-Kruppel family member GLI2): (TS28, RNA in situ) PMID:16602821
- Sirt1: (TS28, RNA in situ) PMID:16602821
- Nts: (TS28, RNA in situ) PMID:16602821
- Dhx40 (DEAH-box helicase 40): (TS28, knock-in reporter) PMID:24194600
- Homer1: (TS28, RNA in situ) PMID:16602821
- Runx1t1: (TS28, knock-in reporter) PMID:24194600; (TS28, RNA in situ) PMID:16602821
- Nae1: (TS28, RNA in situ) PMID:16602821
- Esrra: (TS28, knock-in reporter); (TS28, knock-in reporter) PMID:24194600
- Efs: (TS28, northern) PMID:8570184
- Efcab14: (TS28, knock-in reporter) PMID:24194600
- Notch3: (TS28, RNA in situ) PMID:16602821
- Rtl4: (TS28, RT-PCR) PMID:26402067
- A1cf: (TS28, knock-in reporter) PMID:24194600
- Olfm1: (TS28, RNA in situ) PMID:16602821
- Zdhhc24: (TS28, knock-in reporter) PMID:24194600
- Pde12: (TS28, knock-in reporter) PMID:24194600
- Vat1l: (TS28, RNA in situ) PMID:16602821
- Jam3: (TS28, knock-in reporter) PMID:24194600
- Agtpbp1 (ATP/GTP binding protein 1): (TS28, RNA in situ) PMID:16602821
- Rgs8: (TS28, RNA in situ) PMID:16602821
- Api5: (TS28, RNA in situ) PMID:16602821
- Sfxn1: (TS28, knock-in reporter) PMID:24194600
- Fezf2: (TS28, RNA in situ) PMID:16602821
- Septin5: (TS28, RT-PCR) PMID:14614146
- Cep120: (TS28, RNA in situ) PMID:16602821
- Tlx3 (T cell leukemia, homeobox 3): (TS28, RNA in situ) PMID:16602821; (TS22, RNA in situ) PMID:12917357
- Snrk: (TS28, RNA in situ) PMID:16602821
- Gldc: (TS28, RNA in situ) PMID:16602821
- Hdac6: (TS28, RNA in situ) PMID:16602821
- Pik3r1: (TS28, RNA in situ) PMID:16602821
- Glycam1: (TS28, RNA in situ) PMID:16602821
- Aqp11: (TS28, knock-in reporter) PMID:24194600
- Cldn13: (TS28, knock-in reporter) PMID:24194600
- Htr1d: (TS28, RNA in situ) PMID:16602821; (TS28, knock-in reporter) PMID:24194600
- Itpk1: (TS28, immunohistochemistry) PMID:19482943
- Elavl2: (TS28, RNA in situ) PMID:16602821
- Rbm22: (TS28, knock-in reporter) PMID:24194600
- Mrm3: (TS28, knock-in reporter) PMID:24194600
- Ctsc: (TS28, RNA in situ) PMID:16602821; (TS28, RT-PCR)
- Arg1: (TS28, RNA in situ) PMID:16602821
- Ntn1: (TS28, RNA in situ) PMID:16602821
- Arglu1: (TS28, RT-PCR) PMID:30698747
- Camk2a: (TS28, RNA in situ) PMID:16602821
- Per2: (TS28, RNA in situ) PMID:16602821
- Tomm6: (TS28, knock-in reporter) PMID:24194600
- Cxcr3: (TS28, knock-in reporter); (TS28, RT-PCR)
- Nrp1: (TS28, RNA in situ) PMID:16602821; (TS22, immunohistochemistry) PMID:10414980
- Ehhadh (enoyl-Coenzyme A, hydratase/3-hydroxyacyl Coenzyme A dehydrogenase): (TS28, RNA in situ) PMID:16602821
- Vangl2: (TS25, RNA in situ) PMID:16487141
- Cd247 (CD247 antigen): (TS28, RNA in situ) PMID:16602821
- Fgf9 (fibroblast growth factor 9): (TS28, knock-in reporter) PMID:24194600
- Oasl2: (TS28, RNA in situ) PMID:16602821
- Ramp1: (TS28, knock-in reporter) PMID:24194600
- Ctsl: (TS28, RNA in situ) PMID:16602821
- Clpx: (TS28, knock-in reporter) PMID:24194600
- Farp1: (TS28, RNA in situ) PMID:16602821
- Gas1: (TS28, RNA in situ) PMID:16602821
- Foxo3: (TS28, knock-in reporter) PMID:24194600; (TS28, RNA in situ) PMID:16602821
- Rbp4: (TS28, RNA in situ) PMID:16602821
- Tbata: (TS28, RNA in situ) PMID:16602821
- Phf24: (TS28, RNA in situ) PMID:16602821; (TS28, knock-in reporter) PMID:24194600
- Pitx3: (TS28, knock-in reporter) PMID:24194600
- Fem1c: (TS28, RNA in situ) PMID:16602821
- Col1a2: (TS28, knock-in reporter) PMID:24194600
- Eif4e3: (TS28, RNA in situ) PMID:16602821
- Cln6: (TS28, RNA in situ) PMID:16602821
- Gpr3: (TS28, RT-PCR); (TS28, knock-in reporter)
- Dip2b (disco interacting protein 2 homolog B): (TS28, RNA in situ) PMID:16602821
- Rnaseh1: (TS28, RNA in situ) PMID:16602821
- Ddost: (TS28, knock-in reporter) PMID:24194600
- Csnk1g3: (TS28, RNA in situ) PMID:16602821
- Tac1: (TS23, immunohistochemistry) PMID:10803593; (TS22, immunohistochemistry) PMID:10803593
- Mm2pr: (TS28, RNA in situ) PMID:16602821
- Exosc8: (TS28, knock-in reporter) PMID:24194600
- Adrb3: (TS28, RNA in situ) PMID:16602821
- Epas1 (endothelial PAS domain protein 1): (TS28, knock-in reporter) PMID:24194600
- Chrnb2: (TS28, knock-in reporter) PMID:24194600; (TS28, RNA in situ) PMID:16602821
- Th: (TS22, immunohistochemistry) PMID:10803593; (TS28, RNA in situ) PMID:16602821
- Foxc2: (TS28, RNA in situ) PMID:16602821
- Atp5po: (TS28, knock-in reporter) PMID:24194600
- Lats2: (TS28, knock-in reporter); (TS28, RT-PCR)
- Irx1: (TS28, knock-in reporter) PMID:24194600
- Kcnip4: (TS28, RNA in situ) PMID:16602821
- Dpf3: (TS28, RNA in situ) PMID:16602821
- Cisd2: (TS28, RNA in situ) PMID:16602821
- Flywch1: (TS28, knock-in reporter) PMID:24194600
- E2f4: (TS28, RNA in situ) PMID:16602821
- Slc2a3: (TS25, RNA in situ) PMID:10965149; (TS28, RNA in situ) PMID:16602821
- Fktn: (TS28, RNA in situ) PMID:16602821; (TS24, immunohistochemistry) PMID:15351499
- Ftsj3: (TS28, RNA in situ) PMID:16602821
- Stx4a: (TS28, RNA in situ) PMID:16602821
- Gnb1l: (TS28, RT-PCR) PMID:14614146
- Arhgef7: (TS28, RNA in situ) PMID:16602821
- Rogdi: (TS28, RNA in situ) PMID:16602821
- Ints10: (TS28, knock-in reporter) PMID:24194600
- Pitpnm2 (phosphatidylinositol transfer protein, membrane-associated 2): (TS28, RNA in situ) PMID:16602821
- Syp: (TS28, RNA in situ) PMID:16602821; (TS28, western) PMID:28803787; 3 more
- Atxn10: (TS28, RNA in situ) PMID:16602821
- Mdm2: (TS28, RT-PCR) PMID:24013501
- Gsk3b: (TS28, RNA in situ) PMID:16602821; (TS28, RT-PCR); 1 more
- Sos1: (TS28, RNA in situ) PMID:16602821
- Ldb1: (TS28, RNA in situ) PMID:16602821
- Mtmr1: (TS28, knock-in reporter); (TS28, RT-PCR)
- Strn: (TS28, RNA in situ) PMID:16602821
- Sox11: (TS28, RNA in situ) PMID:16602821
- Hgh1: (TS28, RNA in situ) PMID:16602821
- Meis2: (TS22, RNA in situ) PMID:9337138
- Pde8a: (TS28, knock-in reporter) PMID:24194600
- Nefl: (TS28, western) PMID:19646951
- Dgcr2: (TS28, RNA in situ) PMID:16602821; (TS28, RT-PCR) PMID:14614146; 1 more
- Rab39a: (TS28, knock-in reporter) PMID:24194600
- Hhex: (TS28, RNA in situ) PMID:16602821
- Fstl1: (TS28, knock-in reporter) PMID:24194600; (TS22, RNA in situ) PMID:19595790; 2 more
- Trim28: (TS28, RNA in situ) PMID:16602821
- Otx1: (TS28, RNA in situ) PMID:16602821
- Fem1a: (TS28, RNA in situ) PMID:16602821
- Ccnc: (TS28, RNA in situ) PMID:16602821
- Cnppd1: (TS28, knock-in reporter) PMID:24194600
- Asb5: (TS28, RNA in situ) PMID:16602821
- S1pr1: (TS28, RNA in situ) PMID:16602821
- Crxos: (TS28, RNA in situ) PMID:16602821
- Abhd8: (TS28, knock-in reporter) PMID:24194600
- Vsnl1: (TS28, RNA in situ) PMID:16602821
- Ppard: (TS28, knock-in reporter); (TS28, RT-PCR)
- Akap8: (TS28, RNA in situ) PMID:16602821
- Bmpr2: (TS28, RNA in situ) PMID:16602821
- Tspan7: (TS28, RNA in situ) PMID:16602821
- Mcrs1: (TS28, knock-in reporter) PMID:24194600
- Six3: (TS28, RNA in situ) PMID:16602821
- Dmtn: (TS28, RNA in situ) PMID:16602821
- Bicd2: (TS28, RNA in situ) PMID:16602821
- Ap3d1: (TS28, RNA in situ) PMID:16602821
- Itm2b: (TS28, RNA in situ) PMID:16602821
- Pag1 (phosphoprotein associated with glycosphingolipid microdomains 1): (TS28, RNA in situ) PMID:21915273
- Casp3: (TS28, RNA in situ) PMID:16602821; (TS20, immunohistochemistry) PMID:9753320
- Dguok: (TS28, RNA in situ) PMID:16602821
- Flt3l: (TS28, RNA in situ) PMID:16602821
- Exosc6: (TS28, RNA in situ) PMID:16602821
- Mrgpre: (TS28, knock-in reporter) PMID:24194600
- Slc6a9: (TS28, knock-in reporter); (TS28, western) PMID:22695116; 4 more
- Zfp420: (TS28, knock-in reporter) PMID:24194600
- Septin6 (septin 6): (TS28, RNA in situ) PMID:16602821
- Coro1c: (TS28, western) PMID:15813925; (TS28, immunohistochemistry) PMID:15813925; 1 more
- Fbxl21: (TS28, knock-in reporter) PMID:24194600
- Prkn: (TS28, RNA in situ) PMID:16602821; (TS28, western) PMID:11675120
- Impact: (TS28, RNA in situ) PMID:9256468
- Ppp1r9b: (TS28, knock-in reporter) PMID:24194600; (TS28, RNA in situ) PMID:16602821
- Gdf15: (TS24, RT-PCR) PMID:10524241; (TS28, RT-PCR) PMID:10524241
- Btg4: (TS28, RNA in situ) PMID:16602821
- Cdr2: (TS28, RNA in situ) PMID:15226823; (TS28, RNA in situ) PMID:16602821
- Nol4l: (TS28, knock-in reporter) PMID:24194600
- Efna4: (TS28, RNA in situ) PMID:16602821
- Ceacam1: (TS28, RNA in situ) PMID:16602821
- Dusp1: (TS28, RNA in situ) PMID:16602821
- Vsx2: (TS28, RNA in situ) PMID:16602821
- Grcc10: (TS28, knock-in reporter) PMID:24194600
- Enpp2: (TS28, RNA in situ) PMID:16602821
- Wbp1l: (TS28, knock-in reporter) PMID:24194600
- Ghsr (growth hormone secretagogue receptor): (TS28, knock-in reporter) PMID:24194600
- Lrfn5: (TS28, RNA in situ) PMID:16602821
- Rcan2: (TS28, RNA in situ) PMID:16602821
- Cacng8: (TS28, RNA in situ) PMID:16602821
- Dhx58: (TS28, RNA in situ) PMID:16602821
- Pigo: (TS28, knock-in reporter) PMID:24194600
- Tm4sf20: (TS28, RNA in situ) PMID:16602821
- Zfyve21: (TS28, knock-in reporter) PMID:24194600
- Nr4a2: (TS28, RNA in situ) PMID:16602821; (TS22, RNA in situ) PMID:21440680
- Nnat: (TS28, RNA in situ) PMID:16602821
- Srcin1 (SRC kinase signaling inhibitor 1): (TS28, knock-in reporter) PMID:24194600
- Mc3r: (TS28, RNA in situ) PMID:16602821
- Rhbdl3: (TS28, RNA in situ) PMID:16602821
- Brd7: (TS28, RNA in situ) PMID:16602821
- Tspyl2: (TS28, RNA in situ) PMID:16602821; (TS28, western) PMID:16374801; 1 more
- Setdb1: (TS28, RNA in situ) PMID:16602821
- Slc6a5: (TS27, western) PMID:22695116; (TS28, western) PMID:22695116
- Dcdc5: (TS22, RNA in situ) PMID:16869982
- F2rl2: (TS28, RNA in situ) PMID:16602821
- Smo: (TS28, RNA in situ) PMID:16602821
- Vamp8: (TS28, knock-in reporter) PMID:24194600
- Plekha3: (TS28, knock-in reporter) PMID:24194600
- Ptprz1: (TS28, RNA in situ) PMID:16602821
- Pax2: (TS26, RNA in situ) PMID:21945624; (TS28, RNase protection) PMID:8517925
- Anxa5: (TS28, RNA in situ) PMID:16602821
- Lpar1: (TS28, knock-in reporter) PMID:24194600; (TS28, RNA in situ) PMID:16602821
- Zbtb46: (TS28, knock-in reporter) PMID:24194600
- Csf1r: (TS28, RNA in situ) PMID:16602821
- Ppfibp1: (TS28, RNA in situ) PMID:16602821
- Phactr1: (TS28, western) PMID:28803787
- Epcam (epithelial cell adhesion molecule): (TS28, RNA in situ) PMID:16602821
- Htr2c: (TS28, RNA in situ) PMID:16602821
- Laptm4b: (TS28, RNA in situ) PMID:15226823
- Arpc1a: (TS28, RNA in situ) PMID:16602821
- Epha3: (TS28, RNA in situ) PMID:16602821
- Grm5: (TS28, RNA in situ) PMID:16602821
- Dedd: (TS28, RNA in situ) PMID:16602821
- Pde1b: (TS28, RT-PCR); (TS28, knock-in reporter)
- Tent4a: (TS28, knock-in reporter) PMID:24194600
- Paqr7: (TS28, knock-in reporter) PMID:24194600
- Thra (thyroid hormone receptor alpha): (TS28, knock-in reporter) PMID:24194600
- Cdk5: (TS28, RNA in situ) PMID:16602821
- Slitrk2: (TS28, RNA in situ) PMID:16602821
- Ndufa13: (TS28, RNA in situ) PMID:16602821
- Mthfr (methylenetetrahydrofolate reductase): (TS28, RNA in situ) PMID:16602821
- Zfhx3: (TS28, RNA in situ) PMID:16602821
- Parg: (TS28, knock-in reporter) PMID:24194600
- Stx12: (TS24, immunohistochemistry) PMID:12172780
- Mmgt2: (TS28, knock-in reporter) PMID:24194600
- Zfp503: (TS26, RNA in situ) PMID:21945624
- Unc13b: (TS28, RNA in situ) PMID:16602821
- Sprr2a1: (TS28, RNA in situ) PMID:16602821
- Naxe: (TS28, RNA in situ) PMID:16602821; (TS28, knock-in reporter) PMID:24194600
- Stk38: (TS28, knock-in reporter) PMID:24194600
- Nkd1: (TS28, RNA in situ) PMID:16602821
- Astn1: (TS28, RNA in situ) PMID:16602821
- Vdac1: (TS28, RNA in situ) PMID:16602821; (TS27, western) PMID:19646951; 1 more
- Fzd1: (TS28, RT-PCR); (TS28, knock-in reporter)
- Gpx3 (glutathione peroxidase 3): (TS28, knock-in reporter) PMID:24194600
- Dok4: (TS28, RNA in situ) PMID:16602821
- Tgfbi: (TS28, RNA in situ) PMID:16602821
- Gli3: (TS28, RNA in situ) PMID:16602821
- Insm2: (TS28, RNA in situ) PMID:16602821
- Cd200r1: (TS28, RNA in situ) PMID:16602821
- Aldoc: (TS28, RNA in situ) PMID:16602821
- Snap25: (TS26, western) PMID:19723784; (TS28, RNA in situ) PMID:16602821
- Pdgfrb (platelet derived growth factor receptor, beta polypeptide): (TS28, knock-in reporter) PMID:24194600
- Fgf8 (fibroblast growth factor 8): (TS28, knock-in reporter) PMID:24194600
- Hap1: (TS22, RNA in situ) PMID:10713390; (TS20, RNA in situ) PMID:10713390; 2 more
- Prkar2b: (TS28, RNA in situ) PMID:16602821
- Egfr: (TS28, RNA in situ) PMID:16602821
- Lpar6 (lysophosphatidic acid receptor 6): (TS28, knock-in reporter) PMID:24194600
- Ppp2r5e: (TS28, RNA in situ) PMID:15095873
- Ccl4: (TS28, RNA in situ) PMID:16602821
- Enox1: (TS28, knock-in reporter) PMID:24194600
- Myb: (TS28, RNA in situ) PMID:16602821
- Crk: (TS28, RNA in situ) PMID:16602821
- Primpol: (TS28, knock-in reporter) PMID:24194600
- Rorb: (TS28, RNA in situ) PMID:16602821
- Fgfrl1: (TS28, RNA in situ) PMID:16602821
- Tiprl: (TS28, knock-in reporter) PMID:24194600
- Ca10: (TS28, immunohistochemistry) PMID:12531530
- Dlx6: (TS28, RNA in situ) PMID:16602821
- Ccl26: (TS28, knock-in reporter) PMID:24194600
- Iho1: (TS28, knock-in reporter) PMID:24194600
- Pptc7: (TS28, knock-in reporter) PMID:24194600
- Pink1: (TS28, knock-in reporter) PMID:24194600
- Krit1: (TS22, RNA in situ) PMID:12204286; (TS28, RNA in situ) PMID:16602821
- Cap1: (TS28, RNA in situ) PMID:16602821
- Gabrb1: (TS28, knock-in reporter) PMID:24194600
- Nt5c: (TS28, knock-in reporter) PMID:24194600
- E2f8 (E2F transcription factor 8): (TS28, RNA in situ) PMID:16602821
- Nfil3: (TS28, RNA in situ) PMID:16602821
- Calcr (calcitonin receptor): (TS28, knock-in reporter)
- Arpc1b: (TS28, RNA in situ) PMID:16602821
- Cdh22: (TS28, RNA in situ) PMID:16602821
- Pkd1: (TS28, knock-in reporter) PMID:24194600; (TS28, RNA in situ) PMID:16602821
- Sema3a: (TS28, RNA in situ) PMID:16602821
- C9: (TS28, knock-in reporter) PMID:24194600
- Ccr9: (TS28, RNA in situ) PMID:16602821
- Gabrg1: (TS28, RNA in situ) PMID:16602821
- Dusp14: (TS28, RNA in situ) PMID:16602821
- Dync1i1: (TS28, RT-PCR) PMID:20657784
- Sostdc1: (TS28, RNA in situ) PMID:16602821
- Dvl3: (TS25, RNA in situ) PMID:16487141
- Adora2b: (TS28, RNA in situ) PMID:16602821; (TS28, knock-in reporter) PMID:24194600
- Slc43a3: (TS28, RNA in situ) PMID:16602821
- Slc29a1 (solute carrier family 29 (nucleoside transporters), member 1): (TS28, RNA in situ) PMID:16602821
- Cnnm2: (TS28, RNA in situ) PMID:16602821
- Clu: (TS28, RNA in situ) PMID:16602821
- Gyg1: (TS28, knock-in reporter) PMID:24194600
- Fam171b (family with sequence similarity 171, member B): (TS28, RNA in situ) PMID:16602821
- Atp5mk: (TS28, knock-in reporter) PMID:24194600
- Ptf1a: (TS28, RNA in situ) PMID:16602821
- F2rl1: (TS28, RT-PCR) PMID:20152175; (TS28, knock-in reporter) PMID:24194600; 1 more
- Cxcl5: (TS28, RNA in situ) PMID:16602821
- Yes1: (TS28, northern) PMID:8570184
- Snapc1: (TS28, knock-in reporter) PMID:24194600
- Kcnc2: (TS28, RT-PCR) PMID:21912965
- Celsr3: (TS25, RNA in situ) PMID:16487141; (TS28, RNA in situ) PMID:16602821
- Atm: (TS28, RNA in situ) PMID:16602821
- Sema5a: (TS28, knock-in reporter); (TS28, RNA in situ) PMID:16602821; 1 more
- Tubb3: (TS22, immunohistochemistry) PMID:18413296; (TS22, immunohistochemistry) PMID:22101279; 1 more
- Ppih: (TS28, RNA in situ) PMID:16602821
- Adgrb2: (TS28, RT-PCR); (TS28, knock-in reporter) PMID:24194600; 1 more
- Casz1: (TS28, knock-in reporter) PMID:24194600
- Drd5: (TS28, RNA in situ) PMID:16602821; (TS28, RT-PCR)
- Ppm1n: (TS28, RNA in situ) PMID:16602821
- Epb41l3: (TS28, RNA in situ) PMID:16602821
- Ampd2: (TS28, knock-in reporter) PMID:24194600
- Clcn1: (TS28, RNA in situ) PMID:16602821
- Snx5: (TS28, RNA in situ) PMID:16602821
- Tspan11: (TS28, knock-in reporter) PMID:24194600
- Anapc15: (TS28, knock-in reporter) PMID:24194600
- Fam13b: (TS28, knock-in reporter) PMID:24194600
- Prickle1: (TS25, RNA in situ) PMID:16487141; (TS22, RNA in situ) PMID:16487141
- Cdh9: (TS22, RNA in situ) PMID:21440680
- Sirt4: (TS28, knock-in reporter) PMID:24194600
- Nkain4: (TS28, RNA in situ) PMID:16602821
- Atp9a: (TS28, RNA in situ) PMID:16602821
- Cxcl1: (TS28, RNA in situ) PMID:16602821
- Gp1bb: (TS28, RNA in situ) PMID:16602821
- Efna1: (TS28, RNA in situ) PMID:16602821
- Pten: (TS28, RNA in situ) PMID:16602821
- Man1a2: (TS28, RNA in situ) PMID:16602821
- Scrt1: (TS28, RNA in situ) PMID:16602821
- Cbx1: (TS28, northern)
- Resp18: (TS28, RT-PCR) PMID:21104147; (TS28, RNA in situ) PMID:16602821; 1 more
- Ephb6: (TS28, RNA in situ) PMID:16602821
- Gsk3a: (TS28, RNA in situ) PMID:16602821
- Fut4: (TS21, immunohistochemistry) PMID:21385876
- Aif1 (allograft inflammatory factor 1): (TS28, immunohistochemistry) PMID:15748167
- Ncor1: (TS28, RNA in situ) PMID:16602821
- Nrep: (TS28, RNA in situ) PMID:16602821
- Doc2g: (TS28, RNA in situ) PMID:16602821
- Zfp961: (TS28, RNA in situ) PMID:16602821; (TS28, knock-in reporter) PMID:24194600
- Foxo4: (TS28, RNA in situ) PMID:16602821
- Pak6: (TS28, RNA in situ) PMID:16602821
- Ptma: (TS28, RNA in situ) PMID:16602821
- Slc16a3: (TS28, RNA in situ) PMID:16602821; (TS28, knock-in reporter) PMID:24194600
- Epb41l2: (TS28, RNA in situ) PMID:16602821
- Cables1: (TS28, RNA in situ) PMID:16602821
- Snap47: (TS28, western) PMID:16621800; (TS28, RNA in situ) PMID:16621800
- Alg14: (TS28, knock-in reporter) PMID:24194600
- Prkar1b (protein kinase, cAMP dependent regulatory, type I beta): (TS28, RNA in situ) PMID:16602821
- Fgf22: (TS28, knock-in reporter) PMID:24194600
- Sertad4b: (TS28, knock-in reporter) PMID:24194600
- Sesn1: (TS28, knock-in reporter) PMID:24194600
- Cmtr2: (TS28, knock-in reporter) PMID:24194600
- Cep164: (TS28, knock-in reporter) PMID:24194600
- Ing2: (TS28, knock-in reporter) PMID:24194600
- Dennd2d: (TS28, knock-in reporter) PMID:24194600
- Myh14: (TS28, RT-PCR) PMID:19240025; (TS24, RT-PCR) PMID:19240025; 1 more
- Gstp1: (TS28, RNA in situ) PMID:16602821
- Abcb1b (ATP-binding cassette, sub-family B member 1B): (TS28, RNA in situ) PMID:16602821
- Tpgs2: (TS28, knock-in reporter) PMID:24194600
- Pip5k1c: (TS28, knock-in reporter) PMID:24194600
- Stard10: (TS28, knock-in reporter) PMID:24194600
- Ankrd54: (TS28, RNA in situ) PMID:16602821
- B3galt2 (UDP-Gal:betaGlcNAc beta 1,3-galactosyltransferase, polypeptide 2): (TS28, RT-PCR); (TS28, knock-in reporter)
- Tub: (TS25, RNA in situ) PMID:9700199
- Stox2 (storkhead box 2): (TS28, knock-in reporter) PMID:24194600
- Marcksl1: (TS28, RNA in situ) PMID:16602821
- Onecut2: (TS22, RNA in situ) PMID:21440680
- Cd86: (TS28, RNA in situ) PMID:16602821
- Pom121: (TS28, knock-in reporter) PMID:24194600
- Flvcr2: (TS28, RNA in situ) PMID:20206334
- Atp1b1: (TS28, RNA in situ) PMID:16602821
- Igdcc3: (TS28, RNA in situ) PMID:16602821
- Cdkn2b: (TS28, RNA in situ) PMID:16602821
- Tmem222: (TS28, knock-in reporter) PMID:24194600

Identifier: EMAPA:32678
Parent terms: part of brain
Child terms with annotated genes: brainstem nucleus (408); brainstem reticular formation (35); brainstem white matter (13)
